Organism: Rattus norvegicus
Source: Rat Genome Database disease ontology annotations
Evidence codes: IDA direct assay; IEP expression pattern; IMP mutant phenotype; ISO sequence orthology

Genes annotated directly (29):
- Drd1 (dopamine receptor D1): sexual dimorphism, IEP PMID:23579081
- Oprd1 (opioid receptor, delta 1): IEP PMID:28511993; ISO PMID:30171993
- Tph2 (tryptophan hydroxylase 2): IEP PMID:12153488; IEP PMID:30654121; IEP PMID:36495386 | treatment, IEP PMID:31792153
- Tnf (tumor necrosis factor): sexual dimorphism, IEP PMID:30654007
- Pnoc (prepronociceptin): IEP PMID:12093594
- Erbb2 (erb-b2 receptor tyrosine kinase 2): IEP PMID:27133902
- Crhr1 (corticotropin releasing hormone receptor 1): sexual dimorphism, IEP PMID:29251811; IEP PMID:29990678
- Oprl1 (opioid related nociceptin receptor 1): ameliorates, IDA PMID:11981590
- Gfap (glial fibrillary acidic protein): sexual dimorphism, IEP PMID:27894930
- Nrg1<Tn(sb-T2/Bart3)2.183Mcwi>: IMP PMID:23022220
- Erbb4 (erb-b2 receptor tyrosine kinase 4): IEP PMID:27133902
- Ncam1 (neural cell adhesion molecule 1): sexual dimorphism, IEP PMID:27894930
- Nrg1 (neuregulin 1): IEP PMID:27133902; IMP PMID:23022220
- Htr2a (5-hydroxytryptamine receptor 2A): IEP PMID:37794307
- Cnr1 (cannabinoid receptor 1): sexual dimorphism, IEP PMID:27894930
- Oprk1 (opioid receptor, kappa 1): IEP PMID:28511993
- Nr3c1 (nuclear receptor subfamily 3, group C, member 1): IDA PMID:35661969; IEP PMID:37437420; ISO PMID:25988842 | sexual dimorphism, IEP PMID:10399770; IEP PMID:29990678; IEP PMID:31102593
- Il6 (interleukin 6): IEP PMID:29458194
- Syp (synaptophysin): sexual dimorphism, IEP PMID:27894930
- Dlg4 (discs large MAGUK scaffold protein 4): sexual dimorphism, IEP PMID:27894930
- Gria2 (glutamate ionotropic receptor AMPA type subunit 2): sexual dimorphism, IEP PMID:30654007
- Pomc (proopiomelanocortin): IEP PMID:28511993; ISO PMID:35592377
- Faah (fatty acid amide hydrolase): treatment, IMP PMID:29071769
- Drd2 (dopamine receptor D2): sexual dimorphism, IEP PMID:23579081
- Ngf (nerve growth factor): IEP PMID:26771945
- Nfkbia (NFKB inhibitor alpha): IEP PMID:29458194
- Tph1 (tryptophan hydroxylase 1): IEP PMID:12153488
- Oprm1 (opioid receptor, mu 1): IEP PMID:28511993
- Nr3c2 (nuclear receptor subfamily 3, group C, member 2): IEP PMID:23579081 | sexual dimorphism, IEP PMID:10399770; IEP PMID:23579081; IEP PMID:29251811; 1 more

Disease: stress-related disorder
This is a mental health disorder that is the result of an atypical response to both short and long-term anxiety due to physical, mental, or emotional stress.
Identifier: DOID:9001131
Synonyms: stress-related disorders
Parent terms: is a Trauma and Stressor Related Disorders
